C3
Homo sapiens, Harmonizome dataset Pathway Commons Protein-Protein Interactions

complement component 3. Complement component C3 plays a central role in the activation of complement system. Its activation is required for both classical and alternative complement activation pathways. A peptide (C3a) derived from the encoded protein has antimicrobial activity, so people with C3 deficiency are susceptible to bacterial infection. [provided by RefSeq, Nov 2014] (NCBI Entrez Gene Database, 718)

Link: http://www.ncbi.nlm.nih.gov/gene/718
Set type: interacting protein
Association: protein-protein associations from low-throughput or high-throughput protein-protein interaction data
Measurement: association by data aggregation

Genes (420):
A1BG, A2M, ABHD12, ABL1, ACOT8, ACP3, ACTB, AFG3L2, AHSG, AIFM1, ALB, ALG1, ALYREF, AMBP, APCS, APOA1, APOA2, APOA4, APOC1, APOC2, APOC3, APOE, APOL1, APOM, ARCN1,
ARL8A, ASF1B, ASPH, ASPM, ATP1A1, ATP1B3, ATP2A2, ATP5F1A, ATP5F1C, ATP5F1D, ATP5MF, ATP5MG, ATP5MK, ATP5PB, ATP5PD, ATP5PF, ATP5PO, ATXN10, ATXN2L, AUP1, AURKB, BAG2, BAX, BAZ1B, BCAP31,
BSG, BZW1, C1QBP, C1R, C1S, C2, C3AR1, C4A, C4B, C4BPA, C4BPB, C5, C5AR2, C6, C9, CALM1, CANX, CCDC124, CCDC47, CCDC85C, CCT2, CCT5, CCT7, CD46, CD5L,
CDIPT, CEPT1, CFB, CFD, CFH, CFHR3, CFHR4, CFHR5, CFI, CFP, CHCHD3, CHCHD6, CHP1, CLPB, CLPP, CLPX, CLTA, CLU, COL6A6, COX17, COX4I1, COX5A, COX6C, COXFA4, CP,
CPN1, CPT2, CR1, CR2, CSE1L, CTR9, CTSG, CYB5B, CYB5R3, DAD1, DHCR7, DHRS7, DHRS7B, DNA2, DNAJA1, DNAJA2, DNAJA4, DNAJC11, DNAJC7, DPM1, DUOX1, ECPAS, EEF1B2, EEF1G, EEF2,
EIF2S1, EIF4A1, ELOB, ELOC, EMD, EPHX1, EPRS1, EPYC, ERLIN2, ESYT2, F2, FAM162A, FAM186B, FANCD2, FANCI, FGA, FGB, FGG, FKBP8, FN1, GC, GCC2, GCN1, GID8, GIGYF1,
GNB3, GTF3C3, GTF3C5, GZMM, HACD3, HADHA, HADHB, HBB, HM13, HNF4A, HNRNPD, HNRNPDL, HNRNPK, HNRNPM, HP, HPR, HRG, HSD17B12, HSP90AA1, HSP90AB1, HSPA6, HSPBP1, IARS1, IGFALS, IGHG1,
IGHG2, IGHM, IGKC, IGLC2, IGLL5, IMMT, IMPDH2, IRAK1, IRS4, ITGAM, ITGAX, ITIH1, ITIH2, ITIH4, KIAA0753, KIRREL1, KLC1, KNG1, KPNA2, KPNB1, KRT1, KRT9, KRTCAP2, LAMA1, LAMP1,
LBP, LETM1, LMAN1, LMAN2, LRP1, LRPPRC, LUM, LYPLAL1, M6PR, MAD2L1, MAIP1, MARS1, MASP1, MLF2, MLLT11, MMS19, MTA2, NAP1L1, NDUFA13, NDUFA5, NDUFA8, NDUFAF3, NDUFAF4, NDUFS3, NDUFS7,
NIPSNAP1, NOMO3, NUCLEOLIN, NUP205, OLFM4, OPTN, OR5H6, ORM2, OSBPL8, PABPC1, PAPPA, PARP1, PCBP1, PCBP2, PCNA, PCYOX1, PGRMC1, PGRMC2, PHB1, PHB2, PHGDH, PLG, PNKD, POLDIP2, POLR2H,
PON1, PON3, PPP2CB, PPP2R1A, PPP2R1B, PPP2R5C, PPP6C, PRKDC, PROS1, PSMD2, PSMD6, PTRH2, PTX3, RAB10, RAB11A, RAB14, RAB1B, RAB21, RAB5C, RAB6A, RAB7A, RAD21, RAD23A, RANBP1, RANBP9,
RBBP4, RCN2, RFT1, RPL12, RPL13, RPL15, RPL17, RPL18, RPL19, RPL21, RPL22, RPL23, RPL23A, RPL26, RPL27, RPL29, RPL3, RPL35, RPL36, RPL4, RPL5, RPL6, RPL7, RPL8, RPLP1,
RPLP2, RPN1, RPN2, RPS14, RPS27, RPS28, RPS3A, RPS4X, RPS6, RPSA, RUNX1, RUVBL1, RUVBL2, SAA2, SAA4, SACM1L, SCAMP3, SCO2, SDF4, SDHA, SEC22B, SEC61A1, SEC61B, SERBP1, SERPINA1,
SERPIND1, SFXN1, SHBG, SKP1, SLC16A1, SLC1A5, SLC25A1, SLC25A10, SLC25A11, SLC25A12, SLC25A13, SLC25A18, SLC25A3, SLC25A4, SLC25A5, SLC25A6, SLC37A4, SLC3A2, SMC4, SNRPF, SPTLC1, SPTLC2, SRPRB, SRSF2, SSR1,
SSR3, SSR4, ST13, STAT2, STAT3, STIP1, STOML2, STUB1, SV2A, SYNGR1, SYNJ2BP, TAGLN2, TARS2, TECR, TFRC, TGM2, TIAM1, TIMM10, TIMM23, TIMM50, TM9SF2, TMED10, TMED2, TMEM109, TMEM205,
TMEM33, TMX1, TNPO2, TNPO3, TNS2, TOMM22, TOMM70, TRIM28, TRIM33, TTC1, TTR, TUBB, TUBB2A, TUBB3, TUBB4A, TUBB4B, TUBB6, TXN, UBC, UBE2C, UBE2L3, UFL1, UQCRC1, UQCRC2, USP7,
VAMP3, VAPA, VAT1, VDAC1, VDAC2, VHL, VIM, VSIG4, VTN, VWF, XPO1, XPO5, XPOT, XRCC5, YBX1, YWHAB, YWHAE, YWHAZ, ZMPSTE24, ZNG1F
